trans-synaptic signaling, modulating synaptic transmission
Homo sapiens, Harmonizome dataset SynGO Synaptic Gene Annotations

Set type: biological term
Association: gene-biological terms associations from curated gene annotations
Measurement: association by literature curation

Genes (7):
- CBLN1 (cerebellin 1 precursor)
- CBLN2 (cerebellin 2 precursor)
- CBLN4 (cerebellin 4 precursor)
- IGSF21 (immunoglobin superfamily member 21)
- NEO1 (neogenin 1)
- NRXN1 (neurexin 1)
- NRXN3 (neurexin 3)
